Organism: Homo sapiens
Source: DIANA-TarBase v9

Targets supported by HITS-CLIP (14):
- MSL1 (MSL complex subunit 1)
- ZRANB2 (zinc finger RANBP2-type containing 2)
- TEAD1 (TEA domain transcription factor 1)
- ZMYND11 (zinc finger MYND-type containing 11)
- CECR2 (CECR2 histone acetyl-lysine reader)
- LRRC7 (leucine rich repeat containing 7)
- NCOA7 (nuclear receptor coactivator 7)
- PIGG (phosphatidylinositol glycan anchor biosynthesis class G (EMM blood group))
- FAM135A (family with sequence similarity 135 member A)
- ZNF655 (zinc finger protein 655)
- FCHO2 (FCH and mu domain containing endocytic adaptor 2)
- NRXN2 (neurexin 2)
- PPP6R3 (protein phosphatase 6 regulatory subunit 3)
- PRKAR2B (protein kinase cAMP-dependent type II regulatory subunit beta)

microRNA: hsa-miR-190a-3p
